# Baz1b (bromodomain adjacent to zinc finger domain, 1B)

Organism: Mus musculus
Source: RegNetwork

Targets (18):
- Arid1a (AT-rich interaction domain 1A)
- Smarce1 (SWI/SNF related BAF chromatin remodeling complex subunit E1)
- Chaf1a (chromatin assembly factor 1, subunit A)
- Smarcd3 (SWI/SNF related BAF chromatin remodeling complex subunit D3)
- Smarca5 (SNF2 related chromatin remodeling ATPase 5)
- Smarca2 (SWI/SNF related BAF chromatin remodeling complex subunit ATPase 2)
- Smarcc1 (SWI/SNF related BAF chromatin remodeling complex subunit C1)
- Smarca4 (SWI/SNF related, matrix associated, actin dependent regulator of chromatin, subfamily a, member 4)
- Smarcd2 (SWI/SNF related BAF chromatin remodeling complex subunit D2)
- Phf10 (PHD finger protein 10)
- Actl6b (actin-like 6B)
- Smarcd1 (SWI/SNF related BAF chromatin remodeling complex subunit D1)
- Pcna (proliferating cell nuclear antigen)
- Smarcb1 (SWI/SNF related BAF chromatin remodeling complex subunit B1)
- Smarcc2 (SWI/SNF related BAF chromatin remodeling complex subunit C2)
- Actl6a (actin-like 6A)
- Top2b (topoisomerase (DNA) II beta)
- Cul3 (cullin 3)
